WAY-624507
Homo sapiens, Probes & Drugs

Targets (5):
- TSHR (thyroid stimulating hormone receptor): biochemical pActivity 4.5
- MAPK1 (mitogen-activated protein kinase 1): biochemical pActivity 7.2
- ALDH1A1 (aldehyde dehydrogenase 1 family member A1): biochemical pActivity 5.5
- FTL (ferritin light chain): biochemical pActivity 4.8
- MAPT (microtubule associated protein tau): biochemical pActivity 4.4
